Organism: Homo sapiens
Source: Enrichr library ARCHS4 TFs Coexp
Set type: genes whose expression correlates most with the named gene across public RNA-seq samples
Resource: http://amp.pharm.mssm.edu/archs4

Genes (299):
AC006042.8, AC011242.5, AC226119.4, ACTBL2, ACTG1P22, ADRM1, AHCY, ALOXE3, ALYREF, ANKRD34A, ANLN, ANXA3, ANXA8, ANXA8L1, ARGFX, ARHGAP6, ARL2BP, ARTN, AURKA, AURKAIP1, AURKB, BAIAP2L1, BAK1, BIK, BRDT,
BRIX1, BTBD9, BTN1A1, C11orf24, C1QBP, CBLN2, CCDC15, CCDC86, CCNA2, CCNB1, CCNQ, CCT3, CCT5, CCT7, CCT8, CD320, CDC20, CDC20P1, CDC25A, CDC45, CDH3, CDKN2A, CDT1, CENPO, CENPVL1,
CHIC1, CPA4, CPEB3, CTD-2124B8.2, DAP3P2, DCHS2, DCUN1D5, DDA1, DDOST, DDX55P1, DDX56, DIAPH3, DPPA3, DPPA3P2, DPPA5, DPRX, DPY19L2P4, DUSP14, DUX4L9, DUXA, DUXB, EBNA1BP2, EIF1AX, EIF4A1P9, EIF4A3,
EIF4EBP1, EIF5A, ELL2P1, EPHA8, FAM133A, FAM151A, FAR2, FGF4, FKBPL, FMR1NB, FOXC1, FOXR1, FUNDC2, GAL, GEMIN8P4, GEN1, GINS3, GIP, GJB5, GLRA2, GLRX3, GPATCH4, GPR149, GPR180, GPR87,
GPR88, GPRC5A, GPX8, H1-1, H2AZ1, HASPIN, HDX, HMX1, HNRNPA3P5, HOXA11, HOXA3, HOXC13, HOXD13, IFRD2, IGKV1OR-2, KAT7, KHDC1L, KHDC1P1, KHDC3L, KIF3A, KMT5A, KRT18P11, KRT18P3, KRT223P, KRT40,
MAD2L1, MANBAL, MAPRE1, MCM4, MCRS1, MEIS2, METTL1, MICALL1, MPV17L2, MRPL12, MRPL15, MRPL3, MRPL37, MRPS12, MRPS2, MRS2, MRTO4, MSANTD3-TMEFF1, MTHFD1P1, MTHFD2, MTRR, MYBL2, MZT1, NAA10, NAA50,
NANS, NAP1L3, NIP7, NKX1-2, NLE1, NLK, NME1, NME2, NOP56P2, NRG2, NUCKS1P1, NYAP2, OPN5, OR6M1, ORC5, PA2G4, PABPC5, PCDH11X, PDCL3, PES1, PHB1, PITX2, PLS3, POLR2E, PPARGC1A,
PPP1R2P6, PRAMEF27, PRAMEF4, PRDX1, PRELID1, PRMT1, PSAT1, PSMA2, PSMA7, PSMB2, PSMC4, PSMD2, PSMD8, PSME3, PTCHD3P1, PUSL1, PYGL, RAB39B, RAB6C-AS1, RAN, RANBP1, RARB, RAVER2, RFC2, RFK,
RGS17, RHEB, RHOD, RIOK1, RP11-1137G4.4, RP11-141O19.1, RP11-340E6.1, RP11-347C12.12, RP11-404P21.9, RP11-432M8.17, RP11-578F21.1, RP11-69M1.3, RP11-792A8.1, RP11-88I21.1, RP13-383K5.4, RP4-800M22.1, RPL17P40, RRP7A, RSPO4, RUMY4, RUVBL1, S100A10, S100A11, SC5D, SEC63P1,
SERTAD4, SH2D7, SIM1, SIRAL1, SLBP, SLC10A5, SLC1A5, SLC25A12, SLC25A17, SLC29A3, SMIM10L2A, SNF8, SNRPB, SNRPD3, SOX15, SRM, SRP72P2, STAU1, STIM2, STOML2, SUSD2, SYT16, TAFA1, TAFA3, TBCA,
TCEA1P2, TCOF1, TEX10, TEX19, TIMM8A, TK1, TLCD1, TMEM270, TNFRSF12A, TNPO1, TPRX1, TPX2, TRIP13, TUBB4B, TUBB6, TXNL1, UBA2, UBE2C, UBE2FP3, UBE2Q1, UBE2S, UBN2, UBXN8, UPF3AP3, UPK3B,
UQCC4, USP10, USP14, VCX, VGLL1, VSTM2B, WDR5, WDR77, WNT8A, YRDC, ZBTB24, ZCCHC14, ZNF204P, ZNF280A, ZNF365, ZNF385B, ZNF503, ZNF534, ZNF587, ZNF705A, ZNF705D, ZNF723, ZSCAN5B, ZWINT

Gene set: HOXA1 human tf ARCHS4 coexpression
